Protein kinase (PK)
Therapeutic Target Database, clinical trial target

Class: Kinase

Drugs by highest clinical status
Phase 2/3: MGCD516 (inhibitor)
Phase 2: RV-568 (inhibitor); LY2801653 (inhibitor); MGCD265 (inhibitor); ENMD-2076 (inhibitor)
Phase 1/2: LX-7101 (inhibitor); TG02 (inhibitor)
Discontinued in Phase 1: Cyclocreatine (inhibitor)
